# triglyceride lipase activity

Organism: Homo sapiens
Source: miEAA, miRPathDB GO Molecular function mature

microRNAs (1):
hsa-miR-148b-3p
